Organism: Mus musculus
Source: DIANA-TarBase v9

Targets supported by HITS-CLIP (2):
- Col27a1 (collagen, type XXVII, alpha 1)
- Kif5b (kinesin family member 5B)

microRNA: mmu-miR-7041-5p
